Gene set: Trophoblastic tumor placental site
Species: Homo sapiens
Database: Enrichr library Rare Diseases AutoRIF Gene Lists
Set type: genes associated with a disease
Resource: https://amp.pharm.mssm.edu/geneshot/

Genes (182):
ADAMTS5, CASP3, STAT3, SLC2A1, TNF, SP4, NLRP7, NR2F1, MOK, AGA, PSCA, DIO2, EGF, CD34, PAK1, FOXF2, TFAP2A, FGF2, PGF, CTNNB1, MOS, MDM2, CYP19A1, NR0B1, CGB5,
SP1, STAR, POLE, MAFG, PAK4, CISH, CASP8, VIP, ERF, MKI67, PTN, TEAD1, HEBP1, ERBB2, VIM, LIF, GAN, EPCAM, MMP9, PML, ADORA1, TFPI2, RHO, HLA-G, GPC3,
MAFF, ABCB1, TP53, CD274, CCS, CHM, TYR, LIFR, MCAM, NANOG, POR, MAFK, MCM7, BAX, TFPI, TRH, HSD17B2, HIF1A, FOS, TF, AKT1, XRCC6, PAK2, KHDC3L, ETS2,
MSN, IGFBP1, IL6, NPS, FOSB, ID3, EGFR, SALL4, ID1, DAO, GKN1, GATA3, TCF4, CDKN2A, MAF, STAT1, POU5F1, TEF, CSH1, MAK, JUNB, MYC, REN, C2, MMP14,
ZBTB7A, ERBB4, CD44, EMB, GEM, FASLG, PGR, IGF1R, SLC6A4, KIT, JUND, FASN, NR5A1, SP3, VEGFA, XRCC5, LGALS3, HSD3B1, ARNT, ALPP, BSG, SLPI, ADAMTS1, BAK1, MVD,
FOXF1, DLX3, ABR, TCF3, TIMP1, LGALS1, MUC4, CEACAM5, HAND1, HMGA1, BMP4, NOS3, ASCL2, GSK3B, CDH1, ALPG, VDR, ADAMTS14, TFAP2C, NFE2L2, ID2, FAS, CHAT, STARD7, PAM,
CDK6, ABCB5, PCNA, WASL, PRL, ALB, FOXP3, MAPK1, CKAP4, TTPA, OSM, HMOX1, CHIA, RPE, SP2, CSF3R, CGA, CDKN1C, CDKN1A, GPI, CNN3, HPR, CYP17A1, NEFL, CD200,
EBP, ID4, MIB1, CREB1, MAPK3, CEACAM1, ADAMTS4
